# response to cycloheximide

Organism: Dictyostelium discoideum
Source: Gene Ontology annotations
Aspect: biological process
Evidence codes: IDA direct assay

Any process that results in a change in state or activity of a cell or an organism (in terms of movement, secretion, enzyme production, gene expression, etc.) as a result of a cycloheximide stimulus. Cycloheximide (actidione) is an antibiotic produced by some Streptomyces species which interferes with protein synthesis in eukaryotes.

Genes annotated directly (1):
- comA (actin binding protein): involved in, IDA PMID:1338410

Identifier: GO:0046898
Synonyms: response to actidione
Parent terms: is a response to alcohol; is a response to ketone; is a response to nitrogen compound
